GO term: RNA dihydrouridine synthase activity
Species: Aspergillus nidulans FGSC A4
Database: Gene Ontology annotations
Description: Catalysis of the reaction: RNA-uracil + NAD(P)+ = RNA-dihydrouridine + NAD(P)H + H+.
Identifier: GO:0106413
Parent terms: is a oxidoreductase activity, acting on the CH-CH group of donors, NAD or NADP as acceptor
Child terms with annotated genes: tRNA dihydrouridine synthase activity (3); mRNA dihydrouridine synthase activity (1)
Aspect: molecular function
Evidence codes: IEA electronic annotation

Genes annotated directly (3):
- ANIA_00956 (tRNA-dihydrouridine synthase family protein): enables, IEA
- ANIA_02967 (tRNA-dihydrouridine(20) synthase (NAD(+))): enables, IEA
- dus3 (tRNA dihydrouridine synthase DUS3): enables, IEA
